Organism: Homo sapiens
Source: Harmonizome dataset GeneRIF Biological Term Annotations
Set type: biological term
Association: gene-biological term associations from literature-supported statements describing functions of genes
Measurement: association by literature curation

Genes (139):
ABCC6, ABHD16A, ACE, ACTA2, ADIPOQ, AGT, AGTR1, ANGPT2, ANGPTL2, APOA1, APOB, APOE, APOM, BAG6, BIRC5, CA1, CAPN2, CASP3, CCL22, CCL5, CCN2, CCR5, CD14, CD4, CD44,
CD59, CD68, CDKN2B-AS1, CHI3L1, CLU, COL1A2, COL3A1, CRP, CSF3, CTSB, CTSS, CXCL8, EDN1, EDNRA, EGR1, ELN, ENG, FBLN5, FBN1, FBN2, FGF1, FGF2, FLT1, FN1, GZMB,
HGF, HIF1A, HMGB1, HMOX1, HOXA4, HPSE, HSPA4, HSPB1, HSPG2, IGFBP1, IGFBP3, IL10, IL12A, IL12B, IL17A, IL23A, IL2RA, IL6, ITPKC, ITPR3, JDP2, KDR, KLF15, KLK1, LCN2,
LDLR, LEP, LIMK1, LOX, LRP1, LTBP4, MAPK1, MAPK3, MFAP5, MIR21, MIR29A, MIR34B, MIR34C, MMP10, MMP2, MMP8, MMP9, MPO, MTHFR, MYH11, NF1, NOS3, NOTCH1, NPPB, NTM,
PF4, PLA2G10, PLA2G2A, PLA2G7, PLAT, PPARG, PRDX1, PRF1, PRKCB, PRKCD, PROC, PRRC2A, PTGS2, RETN, RTN4, S100A12, SELE, SERBP1, SERPINA5, SERPINE1, SMAD2, SORT1, SOX17, STUB1, TGFB1,
TGFB2, TGFBR1, TGFBR2, THBS1, TIMP1, TIMP2, TIMP3, TNC, TNF, TNFRSF11B, TP53, TPSAB1, VCAN, XYLT1

Gene list: aneurysm
Abnormal outpouching or sac-like dilatation in the wall of an atery, vein or the heart. (Human Phenotype Ontology, HP_0002617)
